Gene set: PMC4521181-oncsis201520x8.pdf-112-SPDEF SPDEF
Species: Homo sapiens
Database: Enrichr library Rummagene transcription factors
Study: PMC4521181
Set type: gene sets mined from supplementary tables of open-access papers
Resource: https://rummagene.com/

Genes (82):
ABCD4 ALDH1A1 ALDH3A2 ALKBH7 ALPG ALPI ALPP ANK2 APOE BCAP31 BCCIP BORA BRCA2 CA5B CAPN12 CCDC136 CD2AP CHID1 CNKSR2 CPM CTH CYB561D2 DMRT3 DTYMK DYRK1B
ECRG4 F2RL3 FOXA2 GABRR3 GPANK1 GPD1L GPHN GPR50 GPSM3 GRIK5 HAS1 HNF1B HPS6 HSD17B3 HSF2 IL1B LOX LPIN3 MAP9 MCF2L MRPL42 MTHFR NHLRC4 NIBAN3 PHTF1
PKD1L2 PKD2L1 PMP2 PRPF40B RAB7A RBM22 RGS20 SH3TC1 SLC28A2 SPEG SSX1 SSX2 SSX2B SSX3 SSX4 SSX4B SSX5 SSX6P SSX7 SSX8P SSX9P STK17B STX8 STYK1 SULT1E1
TAPBP TIPARP TLE6 TMEM40 UBQLN3 UNKL VAMP7
